intrinsic apoptotic signaling pathway in response to DNA damage by p53 class mediator
Canis lupus familiaris, Gene Ontology annotations

The series of molecular signals in which an intracellular signal is conveyed to trigger the apoptotic death of a cell. The pathway is induced by the cell cycle regulator phosphoprotein p53, or an equivalent protein, in response to the detection of DNA damage, and ends when the execution phase of apoptosis is triggered.

Identifier: GO:0042771
Parent terms: is a intrinsic apoptotic signaling pathway in response to DNA damage; is a intrinsic apoptotic signaling pathway by p53 class mediator
Aspect: biological process
Evidence codes: IBA biological aspect of ancestor; IEA electronic annotation

Genes annotated directly (2):
- TP53 (tumor protein p53): involved in, IBA
- TP63 (tumor protein p63): involved in, IBA

Genes annotated directly: involved in, IBA; IEA (4):
- CDIP1 (cell death inducing p53 target 1)
- HIPK2 (homeodomain interacting protein kinase 2)
- PHLDA3 (pleckstrin homology like domain family A member 3)
- TMEM109 (transmembrane protein 109)

Genes annotated directly: involved in, IEA (6):
- EP300 (E1A binding protein p300)
- PYCARD (PYD and CARD domain containing)
- DYRK2 (dual specificity tyrosine phosphorylation regulated kinase 2)
- HIPK1 (homeodomain interacting protein kinase 1)
- AEN (apoptosis enhancing nuclease)
- BAG6 (BAG cochaperone 6)
